# chemoattraction of serotonergic neuron axon

Organism: Sus scrofa
Source: Gene Ontology annotations
Aspect: biological process
Evidence codes: IEA electronic annotation

The process in which a serotonergic neuron growth cone is directed to a specific target site in response to an attractive chemical signal.

Genes annotated directly (1):
- WNT5A (Wnt family member 5A): involved in, IEA

Identifier: GO:0036517
Synonyms: chemoattraction of 5-HT axon; chemoattraction of serotonergic axon
Parent terms: is a chemoattraction of axon; part of serotonergic neuron axon guidance
